Organism: Homo sapiens
Source: Enrichr library Enrichr Users Contributed Lists 2020
Set type: gene lists contributed by users
Resource: https://maayanlab.cloud/Enrichr

Down-regulated or lower (582):
AASS, ABCC4, ABHD10, ABHD6, ACTR6, ADAM10, ADAM9, ADAMTS1, ADARB1, AFG3L1P, AGA, AIFM2, AKAP8L, AKAP9, AKIRIN2, AKR7A2, AKR7A3, AKR7L, ALDH7A1, ANAPC5, ANP32A, ANP32CP, ANTXR1, API5, APLP2,
APPBP2, ARF1, ARFGEF2, ARFIP1, ARG2, ARGLU1, ARHGAP19, ARHGAP5, ARID4B, ARIH2, ARL1, ARMC8, ARMCX1, ARMCX4, ARPC4, ASAH1, ASPH, ATF1, ATF2, ATL2, ATP6V1A, ATP6V1C1, B3GALNT1, BAD, BAG2,
BBS7, BIRC5, BIVM, BLVRA, BRAP, BRCC3, BRD7, BRD8, BRMS1L, BST2, C1S, CACYBP, CANX, CASK, CASP1, CASP6, CBFB, CCDC126, CCDC150, CCDC186, CCDC22, CCDC77, CCDC82, CCNE2, CCNL1,
CCNL2, CCNT2, CCNYL1, CCNYL2, CCNYL3, CCZ1, CCZ1B, CDC40, CDC50A, CDC5L, CDC6, CDK11A, CDK11B, CDK13, CENPI, CEP120, CEP152, CEP70, CEP76, CFI, CHEK1, CHI3L1, CLCC1, CLK4, CLU,
CMAS, CNOT1, CNPY3, COL12A1, COL8A1, COPA, CPAP, CPE, CPSF2, CPSF3, CREBZF, CRNKL1, CRTAP, CSDE1, CSNK1A1, CSRP2, CSTF3, CTDSPL2, CTNNA1, CTSC, CUL2, CUL4B, CYB5B, CYP51A1, CYTH3,
DAB1, DAGLB, DBT, DCUN1D4, DDX11, DDX11L8, DDX12P, DDX3X, DDX42, DDX59, DDX60, DENR, DEPDC7, DHX9, DLG1, DMAP1, DNAJC10, DNAJC14, DOCK4, DPY19L1, DPY19L3, DSG2, DSN1, DTNBP1, DZIP3,
ECPAS, EDRF1, EED, EFCAB7, EFHC1, EIF2S3, EIF2S3B, EIF4A2, ELMO2, EPB41L2, ESYT2, ETNK1, ETV1, EWSR1, EXOC4, EXOC5, EXOC8, EXOSC3, EZR, FAM20C, FAM76B, FARSA, FBXO38, FCF1, FGFR1OP2,
FH, FIGNL1, FIP1L1, FKBP15, FLOT1, FLVCR1, FOXC1, FRAS1, FUBP1, FUS, G2E3, GABPA, GALNT2, GART, GFM2, GLMP, GMDS, GNS, GPBP1, GPR107, GPX7, GRAMD2B, GRB10, GSAP, GTF2I,
GTSE1, HAUS6, HAUS7, HDAC8, HERC4, HIBADH, HIBCH, HIPK3, HMG20B, HMGCR, HNMT, HNRNPA1, HNRNPA1L2, HNRNPA1L3, HNRNPA2B1, HNRNPC, HNRNPCL1, HNRNPCL2, HNRNPCL4, HNRNPD, HNRNPDL, HNRNPH1, HPCAL1, HSDL1, HSF2,
HSP90AB1, HSP90AB3P, HSPA4, HSPA4L, IFI27, IFI27L1, IFI27L2, IFI44, IFI44L, IFIH1, IFIT1, IFIT1B, IFIT3, IFITM1, IFITM2, IFITM3, IFNGR1, IFT74, IGF2BP3, IK, IKBKB, IL13RA1, IL6ST, ILF3, IMPACT,
INCENP, INPP5F, ISG15, ITGA4, ITGB1, ITPRID2, IVNS1ABP, JAM3, JMJD6, JPX, KIF21A, KITLG, KLF6, KLF9, LACTB, LAMA4, LAMB1, LAMP1, LEO1, LGALS8, LIAS, LIMCH1, LIN7C, LLPH, LRP12,
LRRD1, LTBP3, LUC7L, LYST, MAGEA1, MAGEA10, MAGEA11, MAGEA12, MAGEA2, MAGEA2B, MAGEA3, MAGEA4, MAGEA6, MAGEA8, MAGEA9, MAGEA9B, MAGED2, MALAT1, MAP4K5, MAPK14, MAPRE1, MATR3, MBNL2, MCCC2, MCL1,
MCM3AP, MCM8, MED23, MED6, MFAP3, MFN2, MIS18A, MITD1, MKI67, MND1, MNDA, MPHOSPH8, MPHOSPH9, MRPS14, MSANTD4, MSH6, MTAP, MTF2, MTMR1, MTREX, MX1, MX2, N4BP2L2, NAA11, NAA15,
NAB1, NAMPT, NAPG, NASP, NDRG3, NDUFS8, NEAT1, NEDD1, NEK2, NEMF, NF2, NFAT5, NFATC3, NFYB, NHS, NID1, NIPBL, NME7, NMRAL1, NNT, NONO, NORAD, NR2C1, NSD2, NT5E,
NUDT21, NUP98, OAS1, ODF2, ODF2L, OGDH, OGT, OMA1, ORC4, PABPC1L, PANK2, PAPOLA, PBDC1, PCDHB5, PCDHB6, PCED1A, PCYOX1, PDCD4, PDE1C, PDE4DIP, PHTF1, PIK3CA, PITHD1, PLA2G4A, PLAA,
PLAT, PLCB4, PLK4, PLPBP, PNISR, PNN, POLI, PPFIA1, PPIC, PPID, PPIE, PPP2R5D, PPWD1, PQBP1, PRIM2, PRKAR1A, PRKD3, PRKDC, PRMT2, PRNP, PRP4K, PRPF18, PRPF31, PRPF6, PSAP,
PSIP1, PSMA7, PSMC6, PSPC1, PTEN, PTGS2, PTPN11, PYHIN1, RAB1A, RAB35, RAB8B, RAPGEF6, RARS2, RBAK, RBM14, RBM14-RBM4, RBM26, RBM34, RBM48, RBM5, RDX, RECQL, REEP3, RETSAT, RFC2,
RFC3, RIOK3, RIT1, RMND1, RNF6, RNFT1, RPAP3, RPE, RPEL1, RPRD1A, RRAS2, RRBP1, RRM1, RSRP1, SAFB, SAMHD1, SAR1B, SCAMP1, SCAND1, SCARB2, SDE2, SEC14L1, SELENOO, SENP5, SEPSECS,
SERPINB1, SETD2, SFPQ, SFR1, SGCB, SHPRH, SIPA1L2, SKP2, SLC16A1, SLC30A1, SLC30A5, SLC35A1, SLC44A5, SLC7A6, SLF1, SMAD2, SMARCA1, SMARCA2, SMCHD1, SNAP23, SNW1, SNX1, SNX2, SNX4, SNX5,
SOCS2, SPAG9, SPG7, SPRED1, SPTBN1, SPTLC1, SQLE, SREK1, SRGAP2, SRPX2, SRRT, SS18, SS18L1, STAT1, STIM2, STIP1, STT3A, STX16, STX3, SUPT16H, SUPT6H, SYNCRIP, SYNM, TAF1A, TAF9B,
TANK, TASP1, TBCE, TCAF1, TCAIM, TFE3, TFPI, TFRC, TGFB2, THRB, TIA1, TIPRL, TLR4, TMED5, TMEM259, TMEM9B, TMOD3, TMTC4, TNFAIP8, TNFRSF11B, TOR1AIP1, TPR, TRA2B, TREX2, TRIM23,
TRIM52, TRMT1L, TRMU, TRNT1, TRO, TRPC1, TRRAP, TTC3, TUBD1, TUBGCP3, TUBGCP5, TXNL4A, UBE4B, UBR1, UCHL5, UFSP2, UPF3A, USP34, USP37, USP42, UTP23, VCAN, WARS2, WBP4, WDR26,
WDR46, WRAP73, WWP2, XAF1, XRN2, YIPF5, YKT6, YTHDC2, YTHDF3, ZC3H13, ZC3H7A, ZFR, ZMAT3, ZMYND11, ZNF146, ZNF207, ZNF235, ZNF277, ZNF45, ZNF486, ZNF506, ZNF644, ZNF655, ZNF679, ZNF7,
ZNF711, ZNF722, ZNF735, ZNF780A, ZNF780B, ZNF878, ZPR1

Gene set: Glioblastoma cell line
